Organism: Homo sapiens
Source: GTRD 20.06
Method: at least one ChIP-seq meta-cluster of the factor in the promoter, -1000 to +100 bp from the transcription start site

Bound genes (1041):
SMG7, ST13, DLK2, SRCAP, GATA6, ENSG00000276784, FAM43A, DNAJC3-DT, MAML3, MRPL44, LINC01144, NLRX1, ENSG00000267001, NAGK, CZIB-DT, DCP2, CACYBP, NFE2L2, LOC101928796, PMEPA1, BMS1P4-AGAP5, MPLKIP, DVL2, SLFN12, FBXL16,
TIAM1, MIR4479, NECTIN1, ZNF205, ENSG00000180385, GINS3, NME1-NME2, FRMD5, SRM, EPHB1, ENSG00000259132, ENSG00000228350, NOC4L, ENSG00000262099, AL139099.4, SNORA16A, ENSG00000205534, SLC39A13, TACO1, MND1, AC239799.1, H3C1, ENSG00000236200, MYL6B-AS1, CDNF,
WDR47, AL645608.8, PSMG3, ENSG00000248161, GIPC1, CYTH2, ITGB3BP, MTRFR, GSTCD, PPIP5K2, ZNF382, WDR26, ZNF771, CDC37, OBSL1, KIAA1958, PLCD3, AP4M1, ARF6, TK1, NBPF19, DNAAF3, CCDC77, ZNF383, KPNB1-DT,
CBX4, ZNF585B, CYP51A1-AS1, DDX51, MIR4530, VAMP1, MYG1, RN7SL1, TMEM242, GTF2IP12, FZD1, LGI4, ANKRD18B, HTR3A, FLT3LG, CNOT6, CELSR3, SOX8, IRF9, CSGALNACT1-AS1, CCDC174, ERCC6L2, ZBTB4, VWA5B2, HOOK2,
ENSG00000224032, RHOT1, IGF1R, TMEM68, DYNC2I2, GNAI2, ZFP64, DCAF1, LRRC49, FGD5-AS1, ALDH6A1, RNH1, PHIP, TNRC6C, CCBE1, SLCO5A1, TMEM101, ADGRE5, PIH1D2, ZNF3, H2BC26, CCDC192, DICER1, SLC24A1, CHEK1,
MACO1, NOL12, TLE3, PYM1, FGFR1OP2, FBXW8, SAR1A, PDXK, AC009133.4, ATAD2B, TLE2, MDM2, CDK1, SNHG12, GPHRA, TTLL7, CDK6, GTF2A1-AS1, AL590705.1, FANCD2, FAM133B, EIF1AD, MAP3K8, NSFL1C, SETD5,
CCDC136, AC108142.1, IFT56, ENPP3, COPS7B, RTTN, CALM1, ADAT2, UBE2H, AC022784.3, RBM42, GOLGA3, CDC42EP4, TRIM33, KAT6B, R3HCC1, GNB2, SMARCD2, H4C3, SLC39A6, RNF24, H1-10, SFSWAP, OLFM1, BBX,
TIMM44, LAMTOR5, ZCCHC2, SCAMP4, NICOL1, DHX33, TNPO2, SAMTOR, ENSG00000215790, CENPP, KLC1, TMEM14B, SNHG11, GUCD1, OTOP2, VPS25, ENSG00000251670, FRMD4B, ENSG00000217801, GTF3C5, GMNN, ZNF629, S100PBP, CDK5RAP1, UBE2E1,
ENSG00000271040, ENSG00000249898, MIR615, HMG20A, AC016773.1, HELLS, DRG2, NDUFC1, STMN3, ELK4, PANK1, RPN2, MIR3143, ENSG00000227775, AJUBA, ENSG00000269590, H2BC12, ENSG00000254483, TSHZ2, MRPL39, PSIP1, ST3GAL3, MIR548AW, PPP1R3B, AL161937.1,
IGF2BP3, SEMA6A, SUDS3, ENSG00000246250, GDF5, APOM, PAFAH2, ARID1A, EFCAB7, POLE2, ANKRD24, LOC127814295, CYP51A1, KCNK1, NDUFS3, TMEM167B-DT, EDC4, FBXO27, SIK3, KDSR, CADM4, GNL1, CNN3, HOXB3, PRKAA1,
AL158152.2, OPTN, PDE6D, UBTF, TCF3, ALG10B, SLC39A8, MTERF4, CCDC97, NELFE, SH3PXD2B, NPC1, RPS29, RAPGEF6, CEBPG, ICA1L, AC113398.2, NCAM1-AS2, UBE3B, MTBP, XKR6, TGS1, PHF20, ENSG00000260729, PREX2,
ENSG00000255054, HOXC-AS1, MRPL13, AC010327.5, USP54, PGM2L1, PTP4A2, VTRNA1-2, RRM1, MIR3178, ENSG00000279708, LINC01275, AP3S2, SLC2A4RG, DOK4, VPS51, TRIP4, METTL9, ZNF570, RAC1, KATNAL1, ENSG00000257129, KCNQ4, CCNE2, TSKU,
EIF3G, BUB1B, MIR4674, SPHK2, PPP6R1, CRLS1, AL450344.3, TSFM, CALR, YAP1, SPRED3, RBBP5, RAD51, RAB11FIP5, HOXC9, ENSG00000254854, TUFT1, TSC22D4, NUFIP2, SPAG9, RTEL1, LRCH3, EIF4G2, WDR83, GFI1B,
AP2S1, ARMH3, DPH7, DNAI4, VPS9D1, IRS4, RTEL1-TNFRSF6B, H2AX, TASOR, RPS15, SEPTIN6, RNPS1, SIK2, NALT1, ENSG00000260170, ZCCHC24, DERL2, MRPL38, HIF1AN, ZIC2, KIF9, ENSG00000255864, STX18, SLC7A5P1, ING1,
PROX1-AS1, AC073896.4, KANSL1, MAP3K7, STARD13, CNIH3, HUS1, PNPLA3, ZCCHC4, TNS1, CRK, GCAT, NOP56, ABCA3, DNAJB12, SMAP2, SLC25A23, GFM2, GEMIN6, DBNL, KIF20B, NUS1, LINC01775, KDM1A, ST6GALNAC6,
RAD51-AS1, BBS7, LOC105373496, SREK1IP1, NKILA, CIDECP1, REXO4, EPOR, TPI1, TGFBR3, CAB39L, LIN52, ENSG00000275645, BLMH, EIF4A2, CSNK1D, CCT5, ENSG00000154874, ENSG00000258957, KPNA1, AC124067.1, ZNF213-AS1, RFC4, PYGB, PPP2R3A,
KLHL22, DUS1L, TSKU-AS1, CLDN6, PHKA2, RBKS, SLC39A3, SMG1P3, SUPV3L1, PGBD2, SIX5, PSMD4, ETV2, ALKBH3, RBFOX2, MCOLN3, TMEM198B, SPAG5, MROH8, AL592431.1, AC007881.3, UQCC6, MARCHF4, AC008875.1, MTHFD1L,
ELP2, RTN4IP1, CAMK2N2, ENSG00000274605, NDUFA10, DBR1, CDC42SE1, GRK6, WLS, RPL23AP82, CAPN7, OAZ1, LOC105372430, STAT6, HES4, TMCC2, VEGFA, OSR2, ADD3-AS1, DNAJA1, PLBD2, CHST15, RPL15, CFAP418, ENSG00000279601,
RPSAP31, EIF2D, GGN, ZBTB1, STX16, ISG15, MLLT10, MIR194-1, SEMA6D, FIRRE, CCDC106, PBRM1, ENSG00000258311, AURKB, UTS2B, NUDT18, ENSG00000224311, WEE2-AS1, SLC25A53, SRPRA, PTCH1, C19orf53, MIS12, LINC01132, EP300,
MIDN, MIR4634, WDR83OS, ADAM15, SNX10-AS1, USP35, CCDC171, CPEB4, ENSG00000228340, GFM1, ATAD2, CD2AP, CCDC33, KBTBD4, AP000936.1, VDAC1, SNORD55, ENSG00000230185, BAG6, FCHSD2, DLL4, CDC73, KLHDC9, SNORD84, TOP3B,
LINC01664, NUTM2A-AS1, RGS9, MED23, B4GAT1-DT, ZNF609, ENSG00000260778, AC073508.3, ADAT3, OGFRL1, DNAJC6, CDCA7, UBC, PLXDC1, AC092807.3, CSTF2T, EFHC1, MCM8-AS1, H2AC12, WWTR1, ALG1, BCAN-AS2, PRKCI, NME1, HOXC5,
AGO3, VDAC2, RBPMS-AS1, MFN2, CCNL1, GBA1, SMARCE1, C10orf88B, AC079305.1, ATP2B1, GATA6-AS1, ERCC6L2-AS1, SLBP, ATPSCKMT, FZD2, TARBP2, MCM7, LMF1, OSBPL1A, MIR1302-3, CPVL, C11orf68, RNF43, CHD1L, INTS12,
NME2, CTNNB1, ST8SIA1, IRF1, CWC27, ENSG00000273189, ECE2, SRFBP1, MICB, ARFGEF2, ENSG00000283189, ZNF433-AS1, GTF2A1, UGGT2, RPS8, DISC1, ARID5B, CAST, AC008443.4, BLOC1S1, HEXA-AS1, TMEM74B, ZNF276, DCLK1, KLHL32,
PTK7, TMEM14B-DT, JOSD1, SETDB2, NSA2, STC2, TMEM167B, KPNB1, GABARAP, MPI, USP21, SLC44A1, H2BC18, NCAM1, GPS2, ZCCHC9, CASP2, UBE3C, NFE2L1, EIF2B3, ENSG00000246323, GEMIN8, MKRN2, PTOV1, MLEC,
JPX, ERAP1, GNL3, NELFA, VPS33A, ZNF260, MRPL1, CCN1, MRPS31P5, CCT6B, HSP90AB1, MNAT1, ENSG00000124593, MAZ, PREP, DMAP1, POLR2B, NKAPD1, SLC39A11, PPP1R2, JAK2, ENSG00000256861, NUF2, KLHL18, ENSG00000270607,
TRIP6, TFRC, Z82244.2, USP22, INHA, PLEKHA8P1, APTX, FAM24B, SMAD6, Y_RNA, RRM2, SLC35E2B, MAP3K13, AL512791.1, PNP, RAB2B, LAMP1, EEF2, BBS1, ANAPC16, YTHDC1, ENSG00000258457, ENSG00000250299, MYL6, BRPF3,
MIR1273C, ISOC1, ALG3, CENPU, ETS2, AL157400.5, NRF1, TOMM22, ARB2A, FAM76A, KIAA1586, THAP7-AS1, SRGAP3, TARS2, ISLR2, CZIB, ZBTB25, CDK19, SMARCC2, DPP8, SHTN1, SETD1A, ENSG00000244036, THAP7, WDR11,
TRIM45, CABIN1, CDC25C, HAUS8, PCCA, SRSF6, DDX55, HAP1, PEAK1, KCNK5, AC003102.1, MIIP, HEMK1, CCDC107, BANF1, TRDMT1, CFAP410, NFKB1, POLE4, FBXW11, ENSG00000267110, BRD2, NOP16, TBPL1, GLUD1P3,
ASCC1, MIB2, NAF1, CUL2, NCOR2, C5orf15, ZNF581, GUSBP1, CRCP, SRSF7, PIP5KL1, S100A2, SCAND3-AS1, KCTD10, ENSG00000177822, ZNF181, EMC3, TRAF3IP2-AS1, KCNB1, RNU6-1039P, ENSG00000225760, PRRG2, STT3B, ENSG00000235501, PPP2R5C,
RPL11, SUGCT, ZSCAN16-AS1, AC023509.3, BRWD3, AC090527.3, ABCA17P, NR3C2, TCF4, SSBP2, HSPA14, COL1A1, TMEM121B, SEC14L1, LOC105370103, OGDH, BSDC1, NBPF25P, DDX39B-AS1, NAV2, CDKAL1, AC044849.1, STAT3, MCOLN1, BCAR3,
B4GALT1-AS1, SACK1G, CDKN3, TMEM255A, TNNT1, AFMID, METTL15, CTSA, CCDC159, SSBP1, EFNA3, PAK1, ENSG00000233547, RHCE, EXOSC3, PRECSIT, ZNF335, NEIL1, TSLIG3C, AP1G1, TAB2, DOC2A, UBE2Q1, HYCC1, GGA1,
TBC1D19, QRSL1, SGSM1, YWHAZ, EXTL3, KAT6A, FAM234A, ZFP30, DCP1A, MIR5188, H4C8, MEPCE, CEP250, RBPMS, ANO6, RNU7-27P, GIT1, ENSG00000228265, NID2, SIGIRR, NR2C2, USP3, CEROX1, ENSG00000235647, FOSL2,
YARS1, RN7SL446P, CHIT1, LINC01012, MIR548AL, HOXD3, SEMA7A, PSMD11, COMMD5, GNAL, ENSG00000227543, HNRNPUL1, SCAND3, SEC22B, ARHGAP28, NEURL2, DDN, FOXRED1, SNRPD3, SUPT7L, USP30, TRUB2, OGT, EGR2, ADD3,
ZNF569, AC008686.1, C17orf58, NUCLEOLIN, NFIA, B4GAT1, RIMKLB, AL365436.2, SDC4, TNNT2, ADD1, CKMT2-AS1, BMS1, ENSG00000250770, AL033528.2, RIN3, JMJD4, GTF2B, DDX39B, MAX, ENSG00000144455, SLC25A37, PRRC2A, PRICKLE2-AS3, BRPF1,
RFX1, LOC124903031, BCL7A, ZKSCAN3, GLI3, KRT19, NDUFAF6, EIF3F, PCLAF, FSCN1, EMC1, PEX3, TAGLN2, STX18-AS1, HEXA, C11orf96, USH1G, ENSG00000279422, LOC101928053, UXT, SNHG17, MIER1, PTOV1-AS1, TOX4, NOSIP,
MPHOSPH9, MAP3K5, AL161421.1, NBN, RCOR1, MYO9B, PRDM6, SEC22C, CDK11A, PHF13, MRPS31, PTPN12, EXOC3, BMS1P4, ZNF827, HDAC1, ENSG00000120709, MGAT4B, ENSG00000156273, INTS13, SUGT1P4-STRA6LP-CCDC180, NKIRAS1, RNF150, PANK1-AS1, AC069213.1,
ENSG00000228274, SBDS, MTMR9, FTCD, TJP3, ENSG00000245910, FASN, AC020910.5, ENSG00000181222, PDS5A, NOTCH2NLA, SNHG7, TENM3, EPS8L1, HIVEP3, FRS3, MTG1, ASPHD1, INTS14, GAMT, PDIK1L, B4GALT7, ZFP36, FLNA, RCOR3,
ZBED8L, VCL, ENSG00000100101, PRKG1, TRAF2, SMG7-AS1, ISG20L2, PFKFB4, E2F2, BBS7-DT, ENSG00000215154, KCTD21, PSTK, WDR37, SF3A3, COQ4, LAMTOR5-AS1, NCDN, KIAA0319L, MXI1, SLC1A5, MYO3A, HEXIM1, STX16-NPEPL1, RBM28,
SARAF, DISP3, RELL1, TSC1, RPLP1, DPP9, AC022146.2, ENSG00000274430, SYNCRIP, IRF5, TBX20, EXD2, BLOC1S6, DNPH1, LRP6, ALDH1A2, TM7SF3, AL358933.1, COL6A4P1, NOTCH1, GABPB2, PSMG3-AS1, COQ3, SQSTM1, RPL18,
GRPEL2, MIR4734, TOP6BL, SUGT1P4-STRA6LP, NR2F6, UNKL, WDR11-DT, YJU2, ELP3, AC008608.2, COX16, NICN1, ZNF790, FAM131B, THUMPD3-AS1, PPM1H, BABAM2, ZNF345, NOL8, IDI1, RGS5, PRR3, KDM5A, PARL, ITGA7,
SAR1B, SLC4A1AP, ENSG00000245958, PRIM1, AC135048.3, AURKAIP1, MVK, DRAP1, OCEL1, GIN1, EFNB2, MTF2, UBXN2A, TENT5B, PAWR, SPAG4, ZCWPW1, NR4A3, DICER1-AS1, AL590714.1, TRMT1, HTR5A, SNORA13, GLUD1, PLCXD1,
RPS4X, ENSG00000270761, UBB, FAM13B, H4C5, ENSG00000272162, ARHGEF12, PROX1, ENSG00000254929, SNAP47, NDUFAF1, REV3L, CITED2, NAGPA, GNAQ, ARID1B

Factor: ZNF391 (zinc finger protein 391)
